6-phosphogluconolactonase activity
Homo sapiens, Gene Ontology annotations

Catalysis of the reaction: 6-O-phosphono-D-glucono-1,5-lactone + H2O = 6-phospho-D-gluconate + H+.

Identifier: GO:0017057
Parent terms: is a carboxylic ester hydrolase activity
Aspect: molecular function
Evidence codes: EXP inferred from experiment; IBA biological aspect of ancestor; IDA direct assay; IEA electronic annotation; ISS sequence or structural similarity

Genes annotated directly (2):
- H6PD (hexose-6-phosphate dehydrogenase/glucose 1-dehydrogenase): enables, IEA; ISS
- PGLS (6-phosphogluconolactonase): enables, EXP PMID:10518023; IDA PMID:10518023; IDA PMID:11457850; IEA; 1 more
